corticostriatal
Homo sapiens, Harmonizome dataset GeneRIF Biological Term Annotations

Set type: biological term
Association: gene-biological term associations from literature-supported statements describing functions of genes
Measurement: association by literature curation

Genes (7):
- ANKK1 (ankyrin repeat and kinase domain containing 1)
- COMT (catechol-O-methyltransferase)
- DRD2 (dopamine receptor D2)
- HTT (huntingtin)
- LIN7B (lin-7 cell polarity scaffold B)
- PDYN (prodynorphin)
- SNCA (synuclein alpha)
